# mitochondrial processing peptidase complex

Organism: Saccharomyces cerevisiae S288C
Source: Gene Ontology annotations
Aspect: cellular component
Evidence codes: IBA biological aspect of ancestor; IDA direct assay; IPI physical interaction

A protein complex consisting of a regulatory subunit (alpha-MPP) and a catalytic subunit (beta-MPP) that catalyzes the release of N-terminal targeting peptides from precursor proteins imported into the mitochondrion.

Genes annotated directly (3):
- COR1 (ubiquinol--cytochrome-c reductase subunit COR1): part of, IBA
- MAS1 (mitochondrial processing peptidase): part of, IPI PMID:11470436; IDA PMID:2905264; IDA PMID:9299349; IBA
- MAS2 (mitochondrial-processing protease subunit alpha): part of, IDA PMID:10942759; IPI PMID:11470436; IDA PMID:2905264; IDA PMID:9299349; 1 more

Identifier: GO:0017087
Parent terms: is a mitochondrial protein-containing complex; is a endopeptidase complex; part of mitochondrial matrix
